Phosphatidylinositol-4-kinase beta (PI4KB)
Therapeutic Target Database, clinical trial target

Gene: PI4KB
Synonyms: PtdIns 4-kinase beta; Phosphatidylinositol 4-kinase beta; PIK4CB; PI4Kbeta; PI4K92; PI4K-beta; NPIK
EC number: EC 2.7.1.67
Function: Phosphorylates phosphatidylinositol (PI) in the first committed step in the production of the second messenger inositol-1,4,5,-trisphosphate (PIP). May regulate Golgi disintegration/reorganization during mitosis, possibly via its phosphorylation. Involved in Golgi-to-plasma membrane trafficking (By similarity).

Drugs by highest clinical status
Phase 1: GSK3923868; GSK3923868
Investigative: PIK-93 (inhibitor)
